aromatic amino acid metabolic process
Gallus gallus, Gene Ontology annotations

The chemical reactions and pathways involving aromatic amino acid family, amino acids with aromatic ring (phenylalanine, tyrosine, tryptophan).

Identifier: GO:0009072
Synonyms: aromatic amino acid family metabolic process; aromatic amino acid family metabolism
Parent terms: is a amino acid metabolic process; is a carboxylic acid metabolic process
Child terms with annotated genes: aromatic amino acid biosynthetic process (1); aromatic amino acid catabolic process (15); 'de novo' NAD+ biosynthetic process from L-tryptophan (7)
Aspect: biological process
Evidence codes: IEA electronic annotation

Genes annotated directly: involved in, IEA (9):
FAH GSTZ1 HPD HPDL PAH TH THL TPH1 TPH2

Further genes annotated to more specific terms (14):
ACMSD NADSYN1 IDO2 UROC1 HDC HAAO TDO2 AMDHD1 AFMID KYNU HGD NMNAT2 HAL KMO
